# mitochondrial matrix

Organism: Candida dubliniensis CD36
Source: Gene Ontology annotations
Aspect: cellular component
Evidence codes: IEA electronic annotation

The gel-like material, with considerable fine structure, that lies in the matrix space, or lumen, of a mitochondrion. It contains the enzymes of the tricarboxylic acid cycle and, in some organisms, the enzymes concerned with fatty acid oxidation.

Genes annotated directly (3):
- BAT21 (branched-chain-amino-acid transaminase): located in, IEA
- HSP60 (chaperone ATPase): located in, IEA
- IFM1 (translation initiation factor 2): located in, IEA

Further genes annotated to more specific terms (3):
- CD36_61650 (DNA-directed DNA polymerase gamma)
- MGM101 (Mgm101p)
- CD36_32950 (mitochondrial 54S ribosomal protein uL29m)

Identifier: GO:0005759
Synonyms: mitochondrial lumen
Parent terms: is a intracellular organelle lumen; part of mitochondrion
Child terms with annotated genes: gamma DNA polymerase complex (1); mitochondrial ribosome (1); mitochondrial nucleoid (1)
